Organism: Mus musculus
Source: miEAA, GO Annotations indirect mature

microRNAs (80):
mmu-let-7b-5p, mmu-let-7d-5p, mmu-miR-103-3p, mmu-miR-10a-5p, mmu-miR-10b-5p, mmu-miR-1187, mmu-miR-1198-5p, mmu-miR-124-3p, mmu-miR-125b-5p, mmu-miR-129-5p, mmu-miR-136-5p, mmu-miR-144-3p, mmu-miR-146a-5p, mmu-miR-15a-5p, mmu-miR-16-1-3p, mmu-miR-17-5p, mmu-miR-181b-5p, mmu-miR-190a-5p, mmu-miR-194-5p, mmu-miR-1954, mmu-miR-19b-3p, mmu-miR-1a-3p, mmu-miR-208a-5p, mmu-miR-22-3p, mmu-miR-24-3p,
mmu-miR-27a-5p, mmu-miR-290a-5p, mmu-miR-292a-5p, mmu-miR-297a-5p, mmu-miR-297b-5p, mmu-miR-297c-5p, mmu-miR-298-5p, mmu-miR-301b-3p, mmu-miR-3064-3p, mmu-miR-3095-5p, mmu-miR-30e-5p, mmu-miR-324-3p, mmu-miR-329-3p, mmu-miR-339-5p, mmu-miR-340-5p, mmu-miR-34b-5p, mmu-miR-3572-3p, mmu-miR-362-3p, mmu-miR-363-5p, mmu-miR-381-3p, mmu-miR-425-5p, mmu-miR-450b-5p, mmu-miR-466a-5p, mmu-miR-466d-5p, mmu-miR-466e-5p,
mmu-miR-466f-3p, mmu-miR-466i-3p, mmu-miR-466i-5p, mmu-miR-466k, mmu-miR-466l-3p, mmu-miR-466l-5p, mmu-miR-466m-3p, mmu-miR-466o-3p, mmu-miR-466p-5p, mmu-miR-466q, mmu-miR-467b-5p, mmu-miR-467e-5p, mmu-miR-467f, mmu-miR-467h, mmu-miR-503-3p, mmu-miR-511-3p, mmu-miR-539-3p, mmu-miR-669c-3p, mmu-miR-669f-3p, mmu-miR-672-3p, mmu-miR-706, mmu-miR-709, mmu-miR-7212-3p, mmu-miR-7b-5p, mmu-miR-8118,
mmu-miR-873a-5p, mmu-miR-876-5p, mmu-miR-883a-3p, mmu-miR-883b-3p, mmu-miR-9-5p

microRNA set: negative regulation of blood pressure (GO:0045776)
